Primary Adrenal Insufficiency
Homo sapiens, Enrichr library DisGeNET

Set type: genes associated with a disease
Resource: https://www.disgenet.org

Genes (14):
GLUL, POMC, CLEC16A, NR0B1, NR3C1, STAR, NR5A1, NNT, FGD1, REN, CYP21A2, TPO, AIRE, CIITA
